Organism: Homo sapiens
Source: Human Phenotype Ontology gene annotations

Genes with this phenotype in their diseases (1):
- NF1 (neurofibromin 1): Neurofibromatosis type 1 due to NF1 mutation or intragenic deletion (ORPHA:363700, very rare)

Phenotype: Lower limb dysmetria
A lack of coordination of leg movement manifested by undershoot or overshoot of the intended position of the leg.
Identifier: HP:0020035
Parent terms: is a Limb dysmetria
